Organism: Caenorhabditis elegans
Source: WormBase anatomy annotations

Genes expressed here (4):
- dpy-11 (Thioredoxin-related transmembrane protein 1): WBPaper00005177
- eff-1 (Protein kinase domain-containing protein): WBPaper00005122
- mab-20 (Semaphorin-2A): WBPaper00003939
- plx-1 (Sema domain-containing protein): WBPaper00005257; WBPaper00013415

Further genes annotated to more specific terms (1):
- lin-29 (C2H2-type domain-containing protein;Zinc finger transcription factor lin-29)

Structure: R1_hyp
Ray 1 hypodermal cell, fuses with other ray hypodermal cells to form the tail seam.
Identifier: WBbt:0004807
Parent terms: is a set precursor
Child terms with annotated genes: R1R_hyp (1)
